# Psychotic Disorders

Organism: Homo sapiens
Source: miEAA, MNDR precursor

microRNAs (12):
hsa-mir-1184-1, hsa-mir-124-2, hsa-mir-124-3, hsa-mir-151a, hsa-mir-1972-1, hsa-mir-203a, hsa-mir-371a, hsa-mir-451a, hsa-mir-486-1, hsa-mir-509-1, hsa-mir-663a, hsa-mir-664a
